Structure: adult perineurial glial cell
Species: Drosophila melanogaster
Database: Alliance of Genome Resources curated wild-type expression
Description: Any glial cell (FBbt:00005144) that is part of some adult nervous system (FBbt:00003559) and is part of some perineurial glial sheath (FBbt:00007089).
Identifier: FBbt:00058251
Parent terms: is a perineurial glial cell; is a adult surface glial cell
Child terms with annotated genes: adult VNC perineurial glial cell (1); adult brain perineurial glial cell (15)

Genes expressed here (1):
- gem (gemini): (adult stage, in situ reporter) PMID:29909983

Further genes annotated to more specific terms (15):
- lama (lamina ancestor)
- Ntan1 (N-terminal amidohydrolase 1)
- hry (hairy)
- Bsg (Basigin)
- for (foraging)
- Oda (Ornithine decarboxylase antizyme)
- Vmat (Vesicular monoamine transporter)
- Inx2 (Innexin 2)
- apt (apontic)
- Oatp58Dc (Organic anion transporting polypeptide 58Dc)
- Vha55 (Vacuolar H[+]-ATPase 55kD subunit)
- CG10444 (uncharacterized protein)
- ImpL2 (Ecdysone-inducible gene L2)
- sws (swiss cheese)
- MFS14 (Major Facilitator Superfamily Transporter 14)
